Organism: Homo sapiens
Source: Harmonizome dataset PFOCR Pathway Figure Associations 2023
Set type: pathway

Genes (13):
BCL10, CARD9, MALT1, NOD2, TLR1, TLR2, TLR3, TLR4, TLR5, TLR6, TLR7, TLR8, TLR9

Gene list: PMC2695762__F2
Caspase recruitment domain-containing sensors and adaptors in intestinal innate immunity (Pathway Figure Optical Character Recognition, )
Study: PMC2695762
Link: https://pfocr.wikipathways.org/figures/PMC2695762__F2.html
